Compound: VUF 5574
Species: Homo sapiens
Database: Probes & Drugs

Targets (12):
- ADORA3 (adenosine A3 receptor): antagonist; biochemical pActivity 8.39; cellular pActivity 6.9
- ADORA2A (adenosine A2a receptor): antagonist; biochemical pActivity 5.0
- GMNN (geminin DNA replication inhibitor): biochemical pActivity 5.25
- MAPT (microtubule associated protein tau): biochemical pActivity 4.65
- ADORA1 (adenosine A1 receptor): antagonist; biochemical pActivity 5.0
- BLM (BLM RecQ like helicase): biochemical pActivity 6.3
- ADORA2B (adenosine A2b receptor): cellular pActivity 5.0
- CYP3A4 (cytochrome P450 family 3 subfamily A member 4): biochemical pActivity 6.2
- PMP22 (peripheral myelin protein 22): biochemical pActivity 5.52
- CYP1A2 (cytochrome P450 family 1 subfamily A member 2): biochemical pActivity 5.6
- LMNA (lamin A/C): biochemical pActivity 5.5
- NFO: biochemical pActivity 7.35
